GOBP_MEMBRANE_ORGANIZATION
Mus musculus, MSigDB 2026.2.Mm, GO biological process

membrane organization

Exact source: GO:0061024

Members (844):
A4galt Abca1 Abca12 Abca2 Abca3 Abca4 Abca7 Abcb1a Abcb1b Abcb4 Abcc1 Abcd1 Abcd2 Abcg1 Abhd17a Adam8 Adck1 Adgrb1 Afg3l1 Afg3l2 Ager Agk Agrn Ahnak Aif1
Akap5 Akap8l Akt1 Akt2 Alkbh4 Alox15 Ank2 Ank3 Ankfy1 Ankle2 Ankrd27 Ano3 Ano4 Ano5 Ano6 Ano7 Ano9 Anxa1 Anxa2 Anxa7 Ap1g1 Ap1s2 Ap2m1 Ap3b1 Ap3b2
Ap3d1 Ap3m2 Ap3s1 Ap3s2 Apoe Apoo Apool Appl2 Ar Arf1 Arf5 Arfgap2 Arfgap3 Arhgap12 Arhgap25 Arl6 Arl6ip1 Arl8b Asap1 Atg2a Atg2b Atg7 Atg9a Atg9b Atl1
Atl2 Atl3 Atp10a Atp10b Atp11a Atp11b Atp11c Atp13a2 Atp2a2 Atp2c1 Atp8a1 Atp8a2 Atp8b1 Atp8b2 Atp8b3 Atp8b4 Atp8b5 Atp9a Atp9b Atr AU040320 Aurkb Axdnd1 Azin2 Bag6
Baiap2 Baiap2l1 Baiap2l2 Banf1 Bax BC051665 Bcs1l Becn1 Bet1 Bet1l Bid Bin1 Bin2 Bin3 Bloc1s6 Bltp1 Bltp3b Bnip1 Brox Btbd8 C2cd2l C2cd5 C3 C9orf72 Cacna1b
Caml Casp1 Casp14 Casp7 Cav1 Cav2 Cav3 Cavin2 Ccdc47 Ccdc88a Cd24a Cd2ap Cd300a Cd36 Cd5l Cdan1 Cdc25a Cdc42 Cdh2 Cdk1 Cep55 Cers2 Cert1 Ch25h Chchd10
Chchd3 Chchd6 Chek1 Chmp1a Chmp1b Chmp1b2 Chmp2a Chmp2b Chmp3 Chmp4b Chmp4c Chmp5 Chmp6 Chmp7 Chp1 Chrdl1 Chrnb1 Cibar1 Cidea Cideb Cidec Cit Clcn2 Clcn3 Clec2i
Clec7a Clip1 Cln3 Cln8 Clptm1l Cltrn Clu Cnp Cnpy4 Cntn2 Cntnap2 Col5a1 Col6a1 Colq Coro1a Coro1c Cox18 Cplane2 Cplx1 Cplx2 Cplx3 Cplx4 Cptp Crb1 Cript
Crkl Csrp3 Cstad Ctdnep1 Cts3 Cts8 Ctsj Ctsm Cul3 Cxcr4 Dag1 Dbn1 Dcstamp Dctn1 Degs1 Degs1l Des Dhcr24 Diaph3 Dlg1 Dlg2 Dlg4 Dmkn Dmpk Dnaja3
Dnajc11 Dnajc13 Dnm1 Dnm1l Dnm2 Dnm3 Doc2a Doc2b Doc2g Dock2 Dvl1 Dysf Eea1 Ehd2 Elmo1 Emc1 Emc10 Emc2 Emc3 Emc4 Emc6 Emc7 Emc8 Emc9 Emd
Emp2 Epb41l3 Epg5 Ephb2 Epn1 Erc1 Erc2 Esyt1 Etnppl Etv5 Exoc1 Exoc2 Exoc3 Exoc4 Exoc5 Exoc6 Exoc6b Exoc7 Exoc8 F2rl1 Fa2h Fabp1 Fabp2 Fam210a Fasl
Fat4 Fcer1g Fcgr1 Fcgr2b Fcgr3 Fcho2 Fchsd1 Fchsd2 Fer1l4 Fer1l5 Fer1l6 Flot1 Fnbp1 Fnbp1l Fnta Frrs1l Fsip1 Fzd9 Gas6 Gata2 Gba2 Gbf1 Gdnf Get1 Get3
Get4 Ghitm Git1 Gldn Glrb Gltp Gltpd2 Gm45799 Gnai3 Gnpat Golph3 Golph3l Gosr1 Gosr2 Gper1 Gphn Gria2 Grik5 Grin3b Grip2 Grxcr1 Gsdmd Gsn Gulp1 Gzmb
Gzmc Hace1 Havcr1 Hdac3 Hgs Hip1r Htr1a Huwe1 Ica1 Ica1l Icmt Ighg1 Ighg2b Ighg2c Ighg3 Il1rapl1 Ilk Immt Insig1 Iqgap1 Iqsec2 Ist1 Itga2 Itgam Itgb1
Itgb2 Josd1 Kcnb1 Kcnip2 Kcnn4 Kif20a Kif5b Klhl12 Lama1 Lamb1 Lamc1 Large1 Lat Lbp Lemd2 Lemd3 Letm1 Lhfpl4 Lmna Lmnb1 Lmnb2 Lmx1b Lpcat2 Lpcat3 Lrch4
Lrp4 Lrrc4 Lrrc7 Lrrk2 Lrrtm4 Mafb Magi2 Maip1 Mal Mapk15 Marco Mbp Megf10 Mesd Mfge8 Mfn2 Mfsd2a Mfsd2b Mia2 Mia3 Micall1 Micall2 Micos10 Micos13 Micu1
Mitd1 Mmgt1 Mmgt2 Moap1 Msr1 Mtch1 Mtch2 Mtfp1 Mtmr3 Mtmr4 Mtss1 Mtss2 Mttp Mtx1 Mtx2 Mtx3 Musk Myadm Myc Myh10 Myh9 Myo18a Myoc Myof Myrf
Naxe Nckap1l Ncln Ndel1 Ndrg1 Ndufa13 Nectin2 Nemp1 Nfasc Nherf1 Nkd2 Nlgn1 Nlgn2 Nlgn3 Nlgn4l Nme3 Nme4 Nomo1 Nox1 Npc1 Nrcam Nrxn1 Nrxn2 Nsf Nsfl1c
Nup155 Nup93 Oma1 Opa1 Osbp Osbpl10 Osbpl11 Osbpl2 Osbpl3 Osbpl5 Osbpl6 Osbpl7 Osbpl8 Osbpl9 Otof Oxa1l P2rx7 Pacsin1 Pacsin2 Pacsin3 Padi4 Pafah1b1 Pals1 Parp11 Pctp
Pdcd6 Pdcd6ip Pdzd8 Pef1 Pex5 Pheta1 Pheta2 Picalm Pick1 Pikfyve Pink1 Pip4k2a Pip4k2b Pip4k2c Pitpna Pitpnb Pitpnc1 Pitpnm1 Pitpnm2 Pitpnm3 Pla2g4a Pla2g5 Plaat3 Plcg2 Pld3
Pld4 Plec Plekha3 Plekha8 Plekhj1 Plekhm1 Plekhm2 Plk1 Plscr1 Plscr1l1 Plscr2 Plscr3 Plscr4 Plscr5 Pltp Pmp2 Pmp22 Pparg Ppfia1 Ppt1 Preb Prelid1 Prelid3b Prf1 Prkci
Prkn Prrt2 Prx Psap Ptch1 Pten Ptn Ptprc Ptprd Rab14 Rab1a Rab20 Rab2a Rab31 Rab34 Rab39 Rab3a Rab4b Rab5a Rab5if Rab7 Rab7b Rab8a Rac1 Rapsn
Reep1 Reep2 Reep3 Reep4 Reep5 Reln Rer1 Rft1 Rftn1 Rhoa Rilp Rilpl1 Rilpl2 Rimbp2 Rims1 Rims2 Romo1 Rph3a Rph3al Rtn1 Rtn2 Rtn3 Rtn4 Rtp1 Rtp2
Rtp3 Rtp4 Rubcnl Rufy1 Rufy4 S100a10 S100a9 Samd9l Samm50 Sar1a Sar1b Scap Sclt1 Scp2 Sec13 Sec16a Sec22b Sec23a Sec23b Sec24a Sec24b Sec24c Sec24d Sec31a Sec31b
Sec61a1 Selenon Septin8 Serinc2 Serinc3 Serinc5 Sgca Sgcb Sgcd Sgcg Sgcz Sgip1 Sgta Sh3bp1 Sh3gl1 Sh3gl2 Sh3gl3 Sh3glb1 Sh3glb2 Sh3tc2 Shank3 Shisa6 Shisa7 Siglece Sirpa
Slamf1 Slc25a46 Slc2a4 Slc30a1 Slc4a1 Slc66a2 Slc7a11 Smpd1 Smurf1 Snap23 Snap25 Snap29 Snap47 Snap91 Snapin Snca Snph Snx1 Snx18 Snx27 Snx3 Snx33 Snx5 Snx9 Sod1
Sorbs1 Sorbs2 Sox30 Spart Spast Spg11 Sphk1 Spire1 Spire2 Spns2 Spta1 Sptb Sptbn1 Sptbn4 Ssh1 Stap1 Stard7 Steep1 Stx11 Stx12 Stx16 Stx17 Stx18 Stx19 Stx1a
Stx1b Stx2 Stx3 Stx4a Stx5a Stx6 Stx7 Stx8 Stxbp1 Stxbp2 Stxbp6 Sun1 Sun2 Surf4 Syde1 Syne2 Syngr1 Syngr2 Syngr3 Syngr4 Sypl2 Syt1 Syt11 Syt13 Syt2
Syt3 Syt4 Syt5 Syt7 Syt8 Syt9 Sytl4 Tafazzin Tardbp Tbc1d20 Tbc1d4 Tfg Tgfb2 Tgfbrap1 Thbs1 Timd2 Timd5 Timd6 Timm10 Timm13 Timm22 Timm29 Timm50 Timm8a1 Timm9
Tlcd1 Tlcd2 Tlk1 Tmcc1 Tmco1 Tmed10 Tmed2 Tmed9 Tmeff2 Tmem11 Tmem126a Tmem147 Tmem170 Tmem175 Tmem201 Tmem30a Tmem30b Tmem30c Tmem33 Tmem41b Tmem43 Tmem63b Tnfaip8l3 Tom1 Tomm22
Tomm40 Tomm70a Tor1a Tor1aip1 Tor1aip2 Tor1b Tprg1l Tram1 Tram1l1 Tram2 Trappc1 Trappc10 Trappc11 Trappc12 Trappc13 Trappc2 Trappc2l Trappc3 Trappc4 Trappc5 Trappc6a Trappc6b Trappc8 Trappc9 Trarg1
Trdn Trem2 Treml4 Triap1 Trim72 Trim9 Trip10 Trmt10b Trpc5 Tsc2 Ttpa Ubl4a Ugcg Umod Unc13a Uqcc3 Use1 Uso1 Uvrag Vamp1 Vamp2 Vamp3 Vamp4 Vamp8 Vamp9
Vapa Vapb Vat1 Vav3 Vcpip1 Vdac2 Vmp1 Vps11 Vps13a Vps13c Vps16 Vps18 Vps33a Vps33b Vps39 Vps41 Vps4a Vps4b Vps8 Vti1a Vti1b Wasl Wdr83os Wee1 Whamm
Wnk1 Xkr4 Xkr6 Xkr7 Xkr8 Xkr9 Xrcc4 Yipf4 Yipf5 Yipf7 Yjefn3 Ykt6 Zdhhc12 Zdhhc2 Zfyve19 Zmpste24 Zmynd8 Znrf1 Znrf2
